Organism: Mus musculus
Source: Gene Ontology annotations
Aspect: biological process
Evidence codes: IBA biological aspect of ancestor; IDA direct assay; IEA electronic annotation; IGI genetic interaction; IMP mutant phenotype; ISO sequence orthology; ISS sequence or structural similarity

Genes annotated directly (47):
- Abca1 (ATP-binding cassette, sub-family A member 1): involved in, IMP (occurs in macrophage; part of interleukin-1 beta production; has input Il1b) PMID:29937375; IEA; ISO
- Adig (adipogenin): acts upstream of or within, IMP (has input Lep) PMID:33691105
- Arfgap3 (ARF GTPase activating protein 3): involved in, ISS
- B3glct (beta-3-glucosyltransferase): acts upstream of or within, IMP PMID:27687499; IMP PMID:31600785; IMP PMID:33909046
- Becn1 (beclin 1, autophagy related): acts upstream of or within, IDA PMID:28872463
- Bloc1s6 (biogenesis of lysosomal organelles complex-1, subunit 6, pallidin): acts upstream of or within, IMP PMID:29074498 | involved in, IMP PMID:29074498
- C1qtnf5 (C1q and tumor necrosis factor related protein 5): acts upstream of or within, IMP PMID:17122142
- Caps2 (calcyphosphine 2): acts upstream of or within, IMP (has input Bdnf; has input Ntf3) PMID:19238500
- Cavin1 (caveolae associated 1): involved in, IMP PMID:30188967
- Cbln1 (cerebellin 1 precursor protein): acts upstream of or within, IMP (occurs in cerebellar granule cell) PMID:17030622; IMP (occurs in cerebellar granule cell; has input Cbln3) PMID:17331201
- Cbln4 (cerebellin 4 precursor protein): acts upstream of or within, IDA PMID:17030622
- Cd2ap (CD2-associated protein): acts upstream of or within, IMP PMID:22809625
- Clstn3 (calsyntenin 3): involved in, IDA (has input S100b; part of adaptive thermogenesis) PMID:31043739
- Comp (cartilage oligomeric matrix protein): acts upstream of or within, IMP PMID:26746240
- Crlf1 (cytokine receptor-like factor 1): involved in, IEA; ISO
- Erp29 (endoplasmic reticulum protein 29): involved in, IEA
- Fabp1 (fatty acid binding protein 1, liver): acts upstream of or within, ISS PMID:15466390
- Fgg (fibrinogen gamma chain): involved in, ISO
- Filip1l (filamin A interacting protein 1-like): acts upstream of or within, IMP PMID:26655467
- Gdpd2 (glycerophosphodiester phosphodiesterase domain containing 2): involved in, ISO
- Gnptab (N-acetylglucosamine-1-phosphate transferase, alpha and beta subunits): acts upstream of or within, IMP (occurs in fibroblast; has input Ctsd) PMID:17652091
- Golph3 (golgi phosphoprotein 3): involved in, ISS; IEA; ISO
- Gpld1 (glycosylphosphatidylinositol specific phospholipase D1): involved in, IMP (has input UniProtKB:Q9ESD1) PMID:16822939; IGI with UniProtKB:P80108 PMID:17720976; IBA; ISO
- Gsdmd (gasdermin D): acts upstream of or within, ISO | involved in, IDA PMID:35705808; ISO
- Gusb (glucuronidase, beta): acts upstream of or within, IMP (occurs in retina) PMID:17015822; IMP (occurs in bone) PMID:17015822; IMP (occurs in cartilage) PMID:28872463
- Hps1 (HPS1, biogenesis of lysosomal organelles complex 3 subunit 1): acts upstream of or within, IMP PMID:29074498 | involved in, IMP PMID:29074498
- Hps6 (HPS6, biogenesis of lysosomal organelles complex 2 subunit 3): acts upstream of or within, IMP PMID:29074498 | involved in, IMP PMID:29074498
- Kcnj8 (potassium inwardly-rectifying channel, subfamily J, member 8): acts upstream of or within, IMP (has input Ostn) PMID:26828268
- Lmf1 (lipase maturation factor 1): acts upstream of or within, IMP PMID:11714855
- Mon1a (MON1 homolog A, secretory traffciking associated): acts upstream of or within, IMP (occurs in macrophage) PMID:17632513 | involved in, IBA
- Mttp (microsomal triglyceride transfer protein): involved in, ISS; IEA; ISO
- Negr1 (neuronal growth regulator 1): acts upstream of or within, ISO PMID:27940359
- Nfkbiz (nuclear factor of kappa light polypeptide gene enhancer in B cells inhibitor, zeta): involved in, IMP PMID:23547114
- Pafah1b1 (platelet-activating factor acetylhydrolase, isoform 1b, subunit 1): acts upstream of or within, IMP (occurs in osteoclast) PMID:22073305
- Prf1 (perforin 1 (pore forming protein)): involved in, IDA PMID:35705808
- Psap (prosaposin): acts upstream of or within, IMP PMID:17353235
- Rab27a (RAB27A, member RAS oncogene family): acts upstream of or within, IMP PMID:29074498 | involved in, IMP PMID:29074498
- Rcn3 (reticulocalbin 3, EF-hand calcium binding domain): involved in, ISS; IEA; ISO
- Sco1 (SCO1 cytochrome c oxidase assembly protein): acts upstream of or within, IMP PMID:36301669
- Sel1l (sel-1 suppressor of lin-12-like (C. elegans)): involved in, IMP PMID:25066055
- Sncg (synuclein, gamma): involved in, IDA PMID:16392033
- Steap3 (STEAP family member 3): acts upstream of or within, ISO (has input Tpt1) PMID:15319436 | involved in, ISO; ISS PMID:22624035
- Svbp (small vasohibin binding protein): acts upstream of or within, ISO | involved in, IBA
- Tmed2 (transmembrane p24 trafficking protein 2): acts upstream of or within, IMP (has input Agr2) PMID:31040128
- Tmem258 (transmembrane protein 258): acts upstream of or within, ISO (has input serine protease inhibitor complex) PMID:27974209
- Uggt1 (UDP-glucose glycoprotein glucosyltransferase 1): acts upstream of or within, IMP PMID:20498017
- Vps13a (vacuolar protein sorting 13A): acts upstream of or within, IMP PMID:37714309

Genes annotated directly: involved in, IBA (6):
- Tmem167 (transmembrane protein 167)
- Tango6 (transport and golgi organization 6)
- Mia2 (MIA SH3 domain ER export factor 2)
- Tvp23b (trans-golgi network vesicle protein 23B)
- Mia3 (MIA SH3 domain ER export factor 3)
- Tango2 (transport and golgi organization 2)

Genes annotated directly: acts upstream of or within, ISO (5):
- Casp1 (caspase 1)
- Nek7 (NIMA (never in mitosis gene a)-related expressed kinase 7)
- Nlrp3 (NLR family, pyrin domain containing 3)
- Nlrp6 (NLR family, pyrin domain containing 6)
- Olfm2 (olfactomedin 2)

Further genes annotated to more specific terms (84):
- Ccdc186 (coiled-coil domain containing 186)
- Wls
- Fshr (follicle stimulating hormone receptor)
- Snord33 (small nucleolar RNA, C/D box 33)
- M6pr (mannose-6-phosphate receptor, cation dependent)
- Glp1r (glucagon-like peptide 1 receptor)
- Ednrb (endothelin receptor type B)
- Il1rn (interleukin 1 receptor antagonist)
- Htt (huntingtin)
- Sucnr1 (succinate receptor 1)
- Fkbp1b (FK506 binding protein 1b)
- Raf1 (Raf1 proto-oncogene, serine/threonine kinase)
- Syt13 (synaptotagmin XIII)
- Fam3b (FAM3 metabolism regulating signaling molecule B)
- Snapin (SNAP-associated protein)
- Pclo (piccolo (presynaptic cytomatrix protein))
- Anxa1 (annexin A1)
- Vip (vasoactive intestinal polypeptide)
- Fam3a (FAM3 metabolism regulating signaling molecule A)
- Ube2q1 (ubiquitin-conjugating enzyme E2Q family member 1)
- Lep (leptin)
- Tacr2 (tachykinin receptor 2)
- Rab11fip2 (RAB11 family interacting protein 2 (class I))
- Ap1s1 (adaptor protein complex AP-1, sigma 1)
- Akap5 (A kinase anchor protein 5)
- Slc4a8 (solute carrier family 4 (anion exchanger), member 8)
- Lyst (lysosomal trafficking regulator)
- Rab11fip5 (RAB11 family interacting protein 5 (class I))
- Park7 (Parkinson disease (autosomal recessive, early onset) 7)
- Ffar1 (free fatty acid receptor 1)
- Rims2 (regulating synaptic membrane exocytosis 2)
- Hmga1 (high mobility group AT-hook 1)
- Snx19 (sorting nexin 19)
- Cga (glycoprotein hormones, alpha subunit)
- Rab11b (RAB11B, member RAS oncogene family)
- Hnf1a (HNF1 homeobox A)
- Snord32a (small nucleolar RNA, C/D box 32A)
- Mafa (MAF bZIP transcription factor A)
- Nagpa (N-acetylglucosamine-1-phosphodiester alpha-N-acetylglucosaminidase)
- Stx1a (syntaxin 1A (brain))
- Pikfyve (phosphoinositide kinase, FYVE type zinc finger containing)
- Ap1b1 (adaptor protein complex AP-1, beta 1 subunit)
- Ptprn (protein tyrosine phosphatase receptor type N)
- Adcyap1 (adenylate cyclase activating polypeptide 1)
- Selenot (selenoprotein T)
- Snord35a (small nucleolar RNA, C/D box 35A)
- Mc4r (melanocortin 4 receptor)
- Plek (pleckstrin)
- Neurod1 (neurogenic differentiation 1)
- Stxbp3 (syntaxin binding protein 3)
- Rbm4 (RNA binding motif protein 4)
- Snord34 (small nucleolar RNA, C/D box 34)
- Porcn (porcupine O-acyltransferase)
- Vgf (VGF nerve growth factor inducible)
- Ptprn2 (protein tyrosine phosphatase receptor type N polypeptide 2)
- Fshb (follicle stimulating hormone beta)
- Cplx1 (complexin 1)
- Syt4 (synaptotagmin IV)
- Cacna1c (calcium channel, voltage-dependent, L type, alpha 1C subunit)
- Ap1m2 (adaptor protein complex AP-1, mu 2 subunit)
- Ildr2 (immunoglobulin-like domain containing receptor 2)
- Jagn1 (jagunal vesicle mediated transporter 1)
- Rab3a (RAB3A, member RAS oncogene family)
- Cckar (cholecystokinin A receptor)
- Agtr1a (angiotensin II receptor, type 1a)
- Comt (catechol-O-methyltransferase)
- Acvr2b (activin receptor IIB)
- Smad2 (SMAD family member 2)
- Prkaca (protein kinase, cAMP dependent, catalytic, alpha)
- Cyb5r4 (cytochrome b5 reductase 4)
- Dgat1 (diacylglycerol O-acyltransferase 1)
- Cplx3 (complexin 3)
- Pdx1 (pancreatic and duodenal homeobox 1)
- Snap25 (synaptosomal-associated protein 25)
- Slc30a8 (solute carrier family 30 (zinc transporter), member 8)
- Syt7 (synaptotagmin VII)
- Hnf1b (HNF1 homeobox B)
- Cpe (carboxypeptidase E)
- Myo5a (myosin VA)
- Bloc1s3 (biogenesis of lysosomal organelles complex-1, subunit 3)
- Rapgef4 (Rap guanine nucleotide exchange factor (GEF) 4)
- Gpr119 (G-protein coupled receptor 119)
- Slc18a2 (solute carrier family 18 (vesicular monoamine), member 2)
- Ap1g1 (adaptor protein complex AP-1, gamma 1 subunit)

GO term: protein secretion
The controlled release of proteins from a cell.
Identifier: GO:0009306
Parent terms: is a protein transport; is a secretion by cell; is a establishment of protein localization to extracellular region; is a protein localization to extracellular region
Child terms with annotated genes: renin secretion into blood stream (4); insulin secretion (63); secretion of lysosomal enzymes (8); amylase secretion (1); Wnt protein secretion (2); prolactin secretion (4); protein secretion by platelet (1); basolateral protein secretion (5)
